detection of nodal flow
Mus musculus, Gene Ontology annotations

The series of events by which an endogenous stimulus is received by a cilium on a cell and converted to a molecular signal contributing to left/right asymmetry.

Identifier: GO:0003127
Parent terms: is a cellular response to endogenous stimulus; part of determination of left/right symmetry
Aspect: biological process
Evidence codes: IMP mutant phenotype

Genes annotated directly (3):
- Pkd1l1 (polycystic kidney disease 1 like 1): involved in, IMP PMID:21307093
- Pkd2 (polycystin 2, transient receptor potential cation channel): involved in, IMP PMID:21307093
- Tmem107 (transmembrane protein 107): acts upstream of or within, IMP PMID:31887266
